Organism: Homo sapiens
Source: Enrichr library Rummagene transcription factors
Set type: gene sets mined from supplementary tables of open-access papers
Resource: https://rummagene.com/

Genes (1080):
MUC2, PLA2G4F, HS3ST4, KCND2, TEX26, HUNK, FAM90A15, TFF2, GPRC5A, CLCNKA, CLEC4C, TTC24, ALX4, PFKP, WFDC10A, MAPK15, PGC, ARHGAP8, GABRA5, UPK1B, DPP10, VSIG1, PLPPR3, SLAMF7, MCIDAS,
EN1, SCN3B, EPHB6, HDGFL1, KRT1, PLA2G2D, RPL10L, DUOX2, NTF4, GGTLC2, EVPL, RSPO4, CHRNA6, OVOL2, GUCA2A, VAX1, NKX2-5, BPIFA1, SPRR2F, NCEH1, EPCAM, SPRR1A, SIRPB1, NEFM, ARL14,
KCNJ13, GGT2P, DCAF12L2, PDPN, KRT80, CEACAM1, GAS7, ADGRB1, ISL1, CA9, PRSS2, SPATS1, NALCN, SULT1C4, STK33, TRIM60, GGTLC3, ZNF488, SLC12A3, MYBPC2, OLR1, KRT6B, PCDHGC4, HAPLN1, PTHLH,
DRP2, NXPH1, SMIM23, FCRLA, RPRM, RAB25, SMIM22, ADORA2B, KRTAP1-1, ASTL, IL23R, FBN2, EPHA5, PRSS3P2, PTPN13, GRIA2, GPR50, GPR87, TSBP1, NRK, DTHD1, DDR1, SPRR2A, SNAP25, DMBT1,
SACK1B, PLEKHB1, TRPV5, CLEC1B, PCDHB6, EZHIP, XKR4, SLC34A2, TGFA, NMU, IL11, UNC5D, PITX1, PKM, HYAL4, CCDC74A, MUCL3, ULBP2, KCNG1, DMRT1, CDK5R2, RASSF10, ADORA1, TMEM130, DUSP4,
PRTN3, SOX2, LRRN1, FCGR3A, CCDC8, MMP1, ITIH5, IL18, UBASH3B, ABCA12, CEACAM5, CBLN2, STMN2, LRRIQ1, LHFPL5, NHLH2, ZNF506, TAGLN3, CFAP61, PCDHB8, BTLA, TFF1, MYL3, HOXC11, MDFI,
CPA4, LRP8, KLK7, FCGR3B, NTRK2, OLFM4, EPHB3, QSOX1, CALHM1, CSDC2, NRG3, GGT6, ZNF365, CYS1, MYH13, SATL1, TNFRSF13B, KLK10, PLAC1, ENO2, KRT13, CT55, MGAT4C, KLK13, GRIP1,
SCGB2A1, FAM90A27P, ANKRD1, ADAMTS16, KRT6C, ANXA8, LY6D, ZG16B, VWC2, CD19, GAP43, ADAM32, SPINT2, STK32A, ADAM28, KRT19, PKNOX2, HMX2, CST6, FOXJ1, SCRN1, CALHM3, JHY, S100A2, EN2,
NPHS2, CYP26B1, KCNQ5, FA2H, PPFIA4, LPAR2, ENTREP2, ACTBL2, IFNG, CHRNA1, KCNH2, CAPN6, CNTNAP5, GDF2, SIX2, MS4A8, KRTAP1-5, CHRFAM7A, B3GNT8, SPIB, VSTM5, NUDT11, ERP27, PSG9, CDH6,
ATP13A4, TMPRSS4, CHODL, FAM90A13, SERPINB7, UBE2U, SLC7A10, ATP8A2, HCN1, SLC30A8, GABBR1, SLITRK6, ELOVL7, ZNF486, CHRNA7, CXCL14, PSORS1C2, PSG6, ERN2, CPA5, UGT8, CCL26, FAM90A9, CALN1, CIBAR2,
NEFL, CDH17, IGFL4, CDH10, PCDHA2, CD177, FAM90A26, MTCL1, TH, IGSF11, CCDC136, CTLA4, PFKFB3, SLC5A1, NPTX2, SSTR5, TFPI2, TEX15, PSAPL1, FOXI3, ASZ1, FAM90A19, DLX6, AMPD1, OBP2B,
SYT13, SYT8, CACNG6, SERPINB2, LINC02210-CRHR1, SLC4A3, ITGA3, FMN2, FER1L6, NRSN1, NLRP7, DSCAML1, TNFRSF17, HMX3, FLRT2, SHISA9, CBY2, RNF223, KSR2, TMEM163, RAET1E, RIMKLA, ANXA8L1, PNMA2, PKHD1,
GRHL2, RAB19, HEPACAM2, CELA3B, TMEM200C, SBSN, RLN1, GABRP, SLC6A19, FAM90A16, MS4A15, NPTX1, KRTAP4-1, SPINT1, COMP, SPTB, BNC1, DES, CADM3, GBP5, FAM90A22, TGFB2, CLEC2L, TENM3, PRSS16,
HHIP, BMP3, ZNF280B, HCRTR2, SIGLEC16, LGALS9B, SACK1F, PPP2R2C, MMP12, MORN5, KLHL30, SACK1E, PPP1R1B, WNT7B, MUC6, COL9A2, CR1, LIF, SYT4, CTRB2, PASD1, UCN3, GJB3, TMEM61, CHGB,
GCNT3, OR13A1, PCDHA3, LHX1, CHST4, RYR2, RNF182, SP8, OPRK1, GLI2, FZD1, CKM, STYK1, CCL1, EPYC, TRPA1, NGB, COL8A2, CELA3A, CCL7, MLLT3, LRRC14B, PRKG2, IGFL3, NFE2L3,
GPR84, DCAF12L1, CFAP221, SLC7A3, SLC35F3, HOXB13, DAW1, KRT14, PAK5, SEZ6L, IGLL5, FGF10, KRTAP1-3, FAM90A5, KEL, FCRL5, TRIM63, PROM1, DZIP1L, CHRM1, MYOD1, AGR2, CPA2, NYAP2, ZNF536,
TNF, INHA, WNT9A, IZUMO1R, AMTN, ATP1A3, CD207, TMEM132C, TUBAL3, DMRTB1, FAM81B, WNK2, PKIA, KLRC1, LRRC49, RAB36, PLXNB3, HOXB8, LAMP5, GGT1, ITPR3, EYA1, HOXD11, AARD, GLB1L2,
OXTR, NLRP5, UNC13D, GABRB3, TMEM132A, PRSS3, IL13RA2, SUSD5, NKAIN3, SORCS1, ACOD1, CRISP3, GCSAM, KCNJ16, PHACTR3, ATP2C2, MAL, CFAP251, SLITRK1, ALOXE3, FAM90A20, ALOX5AP, VTCN1, TGM5, FOXD1,
ARMC3, SLC44A4, TBX5, EPS8L1, LYPD6B, DPYSL5, CILP2, TTYH1, HAND2, COL11A1, FUT4, MAGEA9, STRA6, FUT9, SGCZ, SLFN11, PLP1, CRCT1, SEL1L3, SIRPG, KCNS1, RAET1L, CLIC6, BPIFB2, AGR3,
GPR63, TMPRSS13, SLC52A3, MAGEA3, GALNT3, OR2H2, CRISP2, MZB1, PLEKHS1, ST6GALNAC5, CALB2, GRID2, ITGB6, SLIT1, UGT1A10, CCDC169-SOHLH2, TRPC7, MAGEA6, MEI1, MST1R, CLEC6A, MLF1, RASSF9, FMN1, TMC4,
CXCL6, B3GALT5, TFAP2B, PMEPA1, DNER, COL28A1, UCHL1, TMEM207, C2CD4C, MYADML2, NUDT10, DLX5, KLHDC8A, GALNT14, LEFTY2, FXYD3, SERPINB3, MMP10, CCNJL, P2RY4, PNOC, KRT40, CLDN18, SOHLH2, LYPD2,
MBOAT2, PRSS22, HRK, CHRNA9, CD8A, BPIFB4, FTH1P19, ST6GAL2, NPAS3, PLAAT1, GZMK, GJB4, S100B, SCN1A, AREG, CLDN8, ADAM18, PSG8, PNLIPRP2, BOLL, MUC19, KIAA1549L, UCP1, SEMA6A, PCSK2,
AMPH, ADAMDEC1, PPP1R14D, GPR55, FGF1, SIX3, CLDN10, LBX1, BICC1, EPN3, SDR16C5, SLC9A4, LRRC38, PKP3, BEST3, IRX2, SPTA1, ULBP3, KLK5, SLFN13, FIBCD1, CLCA2, CHRM2, SLC2A1, NMNAT2,
KRT4, TMEM51, PENK, DUOXA1, CCK, MUC5AC, SULT1C3, PGLYRP3, ARSI, MFSD6L, FOXG1, TYRP1, B3GALT2, DISP3, IL22RA2, MGAM2, SLC6A6, CASP5, LAMC2, CD164L2, TKTL2, RNF150, SFTA2, DNAAF4, MMP7,
PRSS21, CCL2, ARNT2, ATP12A, CR1L, STAB2, MAGEA9B, ZBP1, SLC13A1, ZNF735, CASP4, SLC35F2, CRHR1, ENTPD3, TNC, EFNA5, ADGRF4, SCGB2A2, POM121L2, LINGO2, SLC1A5, BTN1A1, HOXD1, RHAG, PLEKHD1,
EDN3, ZNF679, FAM90A18, LAMA1, RORB, HPSE2, CARD11, DUOXA2, TNFAIP6, MMP3, FPR1, ADRA2A, ERFL, NCCRP1, RLN2, MYH7, ARHGEF38, ITGB4, PDGFD, CXCL3, KRT2, LHX8, HBE1, RBM11, MBOAT4,
PSG1, GPR15, CXCL2, KCNK10, MYO3A, FGF5, CPA1, DKK1, VWDE, A4GNT, DMRT2, TDRD5, CASP14, BEND4, VANGL2, PLPP4, CXCL1, SLC6A5, FZD2, TMEM59L, SLC4A11, TREM1, IGFL2, PLEKHH2, NLGN1,
IL20RA, SIGLEC10, AQP1, GPRC6A, SCIN, KRT5, JCHAIN, TPBG, COL10A1, TCL1A, CETN1, KLK11, KLC3, MFAP2, CFTR, TMEM52B, KRT6A, PPP1R3A, PPP1R14C, OR11H7, PLD4, RBBP8NL, TMPRSS11E, CTXN1, CLEC5A,
FREM1, FAM90A23, KRTAP1-4, CDH3, PCDHB13, RNF17, KLK1, PADI2, ART3, KRT12, RBM46, ST6GALNAC1, RCOR2, CALCR, RIPPLY2, NKX2-8, POF1B, ARHGAP40, ALKAL2, SLN, UGT1A9, NKX6-3, TRIM29, POU4F1, RIMS2,
CCDC74B, TNNT1, MMP13, MPP2, KCNK2, KIRREL3, CD27, INSL3, CRABP2, FGFBP1, APLP1, CD70, CDH12, P2RY12, KCNH3, CD79A, TKTL1, LYPD6, CAV3, MAGEA11, BPIFA2, HAS1, CEACAM7, LRRC15, ALKAL1,
AICDA, LGALS9, GPRIN2, ZNF121, KRT83, PCYT1B, CHRNB3, SPINK13, ANO9, RHOV, FLNC, PSG3, FAM90A1, XIRP2, DZIP1, SNTG2, FRAS1, POU3F4, SLC6A15, WIF1, CPNE4, SERPINI2, CDX2, OBP2A, BANK1,
SCEL, GRM1, CPZ, MSX2, SCTR, FAM90A2P, GRIN2A, ALDH3B2, PRSS1, GATA3, CEACAM6, MYH2, GPR31, TIGIT, EGLN3, MS4A1, SPTSSB, MAGEA8, CLDN6, SLC28A3, KISS1R, HS6ST2, NDP, DPEP1, DMBX1,
CLEC4D, MCOLN2, UNC13C, FAT3, KLRC4, GFPT2, BMP7, SPDEF, GPR174, SPRR1B, NLRP4, SPRR2E, LGALS9C, SYT16, MAGEA4, HNF1B, SPAG6, ATP6V0A4, RASAL1, MSLN, RGS13, L1CAM, SFRP1, NRXN1, MAGEE2,
UGT1A8, SIGLEC11, SMIM32, FAM227A, IGSF5, SPAG17, TLR8, DSG3, GGT3P, INSM1, CTSE, POU2AF2, SCARA5, IL2RG, ULBP1, STAC2, COLGALT2, IGLL1, PAX3, VGLL1, UGT1A7, FGF4, RAET1G, PKP1, TRAT1,
GAPT, SRPX, GAST, CHRND, TACSTD2, TESC, PROM2, KIF3C, HS6ST3, PITPNM3, PI16, CYP24A1, TMEM125, SGPP2, SPRR2D, GGTLC1, OTOP3, MUC1, IL17F, BHLHE41, KCTD8, WNT10A, VIT, HSPB3, TUBB3,
FGF20, MUSK, SP6, TUBA3D, MACC1, BICDL2, LAX1, CD3G, VEPH1, CR2, FAM90A17, FAM90A24, CLCNKB, CTNND2, IL21R, DLX3, NPPB, ADGRF1, CLSTN2, UNC13A, SLITRK4, DEFA5, GTSF1L, SLC26A9, FAM90A14,
ENTHD1, SPRR2B, PAX9, ICOS, GRK1, SEPTIN14, FCRL2, ACTC1, NELL1, SERPINB4, CXCR5, TACR3, TMPRSS15, POPDC3, MNX1, PTGS2, DCDC2, BCL11A, DLGAP1, CTXN2, SPHK1, PLCD3, EPHA6, CHGA, TUBA3C,
SFRP5, SFRP2, MAGEB2, COL11A2, RBPJL, MARCO, GRAMD2A, MAGEA10, SAMD11, MAB21L2, FOLR1, TMEM72, RTL1, DSC3, ESRP1, CALML5, ERBB4, AVPR1B, HOXB9, GRID2IP, TFAP2A, AJAP1, SPATA17, SYT10, PLAC8,
CDC20B, SEMA3E, GLIS3, FAXC, NXNL2, FANK1, PIP, NPNT, ALX1, FNDC11, WFDC10B, FAM90A12, KCNQ2, LHFPL3, TRPV6, ANXA3, KRT75, KRT16, FAM90A7, SLC6A14, SPRR2G, FAM90A10, TRH, KRT17, CTRB1,
GAL3ST1, SPEG, BPIFB1, GALNT5, PIWIL4, HBQ1, SEZ6, KRT15, CEACAM21, SUN3, ITGB8, XKR5, LEMD1, KCNV1, UTF1, EVC2, FOXF2, ZNF722, CLPS, BRDT, CCDC160, HS3ST6, GLIS1, PSG4, SOX21,
LTB, MAGEB4, JSRP1, GRM3, SYNGR3, CAPNS2, PSG7, POU2AF1, HPCAL4, GAD2, TEX11, FCRL3, P2RY10, ZP1, CHRNA3, FGF23, CDCP1, GIPR, SLC7A4, ACP3, NXPH4, BMPR1B, ZMAT4, TULP1, HMGA2,
CFAP107, FTHL17, CXCL5, FXYD2, PGLYRP4, TMPRSS7, PLAAT5, BMP5, CHIT1, KCNA3, B4GALNT4, CRACD, SNAP91, CALB1, PRDM13, MAGEB1, PLA2G4D, ADAP1, PRELID3A, FHDC1, HTR2C, NLRP2, AIM2, PRIMA1, SLC9A2,
CCSER1, NTS, PDCD1, FRMD5, FHOD3, SEMA3C, HCN4, NTNG1, MINAR1, LMX1B, GJA3, CRTAM, ALOX5, FAM90A8, LY6K, CLCA4, ZPLD1, FOXN1, EPHA7, ELF4, ADGRB2, RGS4, ADARB2, CADPS, VWA2,
KRT7, KLK6, KLF5, SERPINB5, MCEMP1

Gene set: PMC10170086-41598 2023 34519 MOESM6 ESM.xlsx-Shee2-The Differentially Expressed Genes Between The BARX2 High And BARX2 Low Group Of LIHC Patients BARX2
Study: PMC10170086
